# myosin binding

Organism: Aspergillus nidulans FGSC A4
Source: Gene Ontology annotations
Aspect: molecular function
Evidence codes: IEA electronic annotation

Binding to a myosin; myosins are any of a superfamily of molecular motor proteins that bind to actin and use the energy of ATP hydrolysis to generate force and movement along actin filaments.

Genes annotated directly (1):
- ANIA_10076 (vezatin family protein): enables, IEA

Further genes annotated to more specific terms (3):
- ANIA_04890 (putative SNARE-dependent exocytosis protein (Sro7))
- ANIA_00267 (putative calmodulin)
- ANIA_00836 (D-arabinono-1,4-lactone oxidase)

Identifier: GO:0017022
Parent terms: is a cytoskeletal protein binding
Child terms with annotated genes: myosin V binding (1); myosin heavy chain binding (1); myosin II binding (1)
